Organism: Pseudomonas aeruginosa PAO1
Source: Gene Ontology annotations
Aspect: biological process
Evidence codes: IEA electronic annotation; IMP mutant phenotype

Genes annotated directly (2):
- fabA (3-hydroxydecanoyl-ACP dehydratase): involved in, IMP PMID:9286984; IEA
- fabB (3-oxoacyl-ACP synthase): involved in, IMP PMID:9286984

GO term: unsaturated fatty acid biosynthetic process
The chemical reactions and pathways resulting in the formation of an unsaturated fatty acid, any fatty acid containing one or more double bonds between carbon atoms.
Identifier: GO:0006636
Synonyms: unsaturated fatty acid anabolism; unsaturated fatty acid biosynthesis; unsaturated fatty acid formation; unsaturated fatty acid synthesis
Parent terms: is a fatty acid biosynthetic process; is a unsaturated fatty acid metabolic process
